enzymes
Homo sapiens, Harmonizome dataset GeneRIF Biological Term Annotations

Set type: biological term
Association: gene-biological term associations from literature-supported statements describing functions of genes
Measurement: association by literature curation

Genes (605):
EPHX1, RPAP3, F13A1, H6PD, DDC, TERT, MMP9, FNDC5, MITF, TPH2, RUNX2, HSD3B1, UGT1A9, HP, UBE2B, PYGM, UROS, NFU1, MMP1, TTN, GPX2, HDAC1, ADAMTS4, FBLN5, MIR18A,
FOS, ME1, P2RY6, DNMT3B, G6PD, FXN, VCP, BAZ1A, SULT1E1, FAR1, NOS2, GGCX, IL1B, AHR, CYP2C9, SDHB, PGR, DNMT1, DGAT2, GLB1, CCND1, AGT, HMOX2, FAR2, MGAT5,
OPLAH, SREBF1, ADAMTS5, E2F5, BMP2, GSS, PTP4A2, CYP2D6, CSF2, INS, HAS2, AKT1, ECE1, SLPI, EIF5A, TNFSF12, HDAC2, PTPN11, FH, ODC1, RNF11, AKR1B1, VWF, TMPRSS15, EP300,
SLC16A4, AGMAT, VKORC1, UBIAD1, ATP2A3, ADAR, ADAMTS7, IL4, GXYLT1, GDF5, TNFRSF25, GATA6, NR1H4, HMOX1, CYP11B1, AICDA, BCL2, PI4KB, NR3C2, FMO3, CHPF, DISC1, TET3, LIPC, USP2,
CA2, ACAT1, CAT, PCNA, SPHK2, GHRH, GPX1, ADCYAP1R1, AMPD1, HRH1, CTNS, ATP1A1, FAS, HSD17B7, HSD11B2, SPTLC1, ADAMTS8, ALAS1, CA3, MIR17, IGF2R, PAH, HDAC8, RELN, NEDD4L,
CES1, RBBP4, SMPD3, RNASEL, MMP28, REXO2, MME, MTTP, TAC1, UGT2B17, GNPTAB, POU3F1, LYZ, NFKB1, EIF5A2, CPOX, CXCL8, KRT5, CLN3, APOC3, FAAH, GDPGP1, CYP26A1, UST, ST6GAL1,
BCL11A, FECH, PIK3CG, RARA, CD82, CCL2, GCK, GSTM1, DCP1A, MTHFR, EIF2AK2, MMP19, GOT1, OLR1, CYP1A2, CYP11B2, PIP4P2, NAGS, APEX1, PIP5K1A, PI3, ALDOB, MANEA, ACE, EHMT2,
AKR1C2, TRAF6, UBE2D2, SUMO1, PLAT, CDA, MAPK1, PTP4A1, CFH, FLI1, MBTPS1, PKLR, BDH2, DNTT, CPS1, SAR1A, STUB1, AIFM1, ELANE, CAST, SAR1B, CYP2A13, IP6K1, ME2, CYP21A2,
NFE2L2, LNPEP, CYP1B1, FLT1, KEAP1, PFKFB3, TOP1, SULF1, ALPP, CYP2C19, IDE, ALOX12, ABCG2, FN3KRP, UGT2B7, MIR451A, MAP3K7, UGT2B15, NR0B1, PTGES, GLA, DFFB, PNPLA3, GGA2, DIO2,
CYP3A5, MTM1, GLO1, POLN, FBN1, CTSL, ADAM17, GGT1, HGF, MMP2, CYP26B1, UBE2J2, GSTT1, LCN2, NR2F2, DPP4, DHPS, ADH5, HSP90AA1, GALNS, ACAD9, PRKN, ATP2C1, L3HYPDH, BDH1,
FUT3, CYP19A1, KAT5, MYH9, HNF4A, EPRS1, PCBP1, XRCC1, IFNB1, RAD18, AKR1C1, HSF1, HIF1A, ATP2A2, B3GALT5, DOHH, PDHA1, RFK, FLG, PON1, SULT1A1, CTBP2, PITX1, LIG1, ADAMTS12,
CASR, SGMS1, CYP2A6, CBS, CHEK2, PIP5K1C, DGAT1, ARFGEF1, CHSY3, WIPI1, TYMS, RNF103, ERCC2, CCAR2, MIR33B, GSTP1, FOXL2, ACLY, CYP2E1, MTHFD1, ENTPD1, RBL2, EDN1, SOX9, IDO1,
NTRK1, ATM, OXCT1, PADI4, NOX4, NOS3, DSG2, PML, MAN1A1, USP13, ITPKC, SOD2, RB1, MTO1, WNK4, OGT, ADCYAP1, VIM, NQO1, PPP2R1B, IDH1, GPT, LOX, CASP3, RAD52,
KLF11, MTR, CNR2, TRMT5, CHSY1, GZMB, ERAP1, CHPF2, OTUB1, DHFR, ADIPOQ, ADH1C, GFER, BOLA3, BAAT, DOT1L, POU2F3, MSRB2, DUOX2, EGLN2, HSF2, HSPB1, EIF2AK1, ARG2, HSD17B2,
BRCC3, ALDH1A1, NNT, UGCG, GSK3B, APOE, LPL, UGT1A1, EGLN3, KDM1A, HDAC7, CTSD, S1PR1, IL13, ENPEP, POMGNT1, NAA50, MYCN, HSD17B1, PLD2, ST3GAL6, IL7R, SORD, REST, TPMT,
SDHA, IGFBP2, POMC, UBE2D1, CTSG, SOD3, ASAH2, UBE2D3, CYP51A1, PAFAH1B2, ANGPTL3, FDFT1, VEGFA, ITPKA, STAT3, FTMT, ITPKB, BDNF, CA4, CCNT1, QSOX1, PLAU, PRKD3, MPO, PIP4P1,
DGKZ, ACO1, PLA2G2A, HAS1, BRCA2, USP19, M6PR, F2, PLA2G4A, OGG1, NAT1, MBD4, POLB, AHSG, RNF4, NRF1, GPT2, YWHAZ, AKR1C4, DNASE2, TALDO1, PARG, PTGS1, ADH1B, DPYD,
PPARG, CYBB, NT5C3A, ATP13A2, MAOB, PCGF6, ALOX15, GAPDHS, OAS3, ADAMTS13, APOBEC3G, HEXB, MSRA, PCSK1N, PDE4A, AKR1D1, APBB2, P2RX7, PTGS2, S100A9, MYC, CSF3, CYP3A7, NAGPA, TH,
EWSR1, MAPK14, DBI, E2F4, SLC6A3, BANF1, ACE2, CYP1A1, CBR3, DUOX1, XDH, ATP7A, PPP2CA, F10, DCK, IL10, CTSB, MC2R, EEF2K, MET, CYB5A, PKM, FASN, PPARA, PDGFB,
DROSHA, MAOA, CYP3A4, DNMT3A, STS, CDH5, CNR1, SRD5A1, XRCC3, SUV39H1, SDHC, PSMD4, HACD1, TYMP, CA12, SIRT1, E2F1, TP53, UNG, TK1, VDR, HMGCR, EPAS1, B4GALNT4, MTRR,
HSD17B6, CYP2J2, LTF, H3-4, MBD2, TGFB1, UMPS, UBE2I, GNPTG, ANPEP, PAPSS1, NAGA, TLR2, LTC4S, CFTR, GSTA1, FN3K, NOS1, NR1I2, NCF4, COMT, MGLL, BACE1, RAD51, NOTCH1,
POR, HSD11B1, TNF, HK2, SOD1, MT-ATP6, SPPL3, SRD5A2, SULT1A3, RPS3, SMARCA4, MMP3, AR, B4GALNT2, TOPORS, PNPLA2, NR1I3, SNX9, AKR1C3, JAK3, PGK1, PRKG1, SYK, PLD1, APP,
PRMT5, ARG1, AOX1, GSTK1, HS2ST1, PCBP2, CASP8, BTG2, CSNK2A1, MAPT, TPH1, B3GALT4, FUT1, C1QL3, CTSK, AADAC, CAPN1, PSMD14, HSDL1, DAGLB, BCHE, VTA1, DIO1, HMGCS1, DCP2,
CYP17A1, IL4I1, HSD17B12, DICER1, TGM2, SLC25A31, PDIA5, POLR2A, ADAM10, GBA1, ACACA, EGLN1, CXCL10, RNASEH1, HSD17B3, MDM2, GTPBP3, KLK8, DCLRE1C, HPSE, KRAS, CA9, PARP1, CYP11A1, FOXM1,
CTSV, MTOR, ALDH2, GXYLT2, MPG
